GO term: cellular response to cAMP
Species: Bos taurus
Database: Gene Ontology annotations
Description: Any process that results in a change in state or activity of a cell (in terms of movement, secretion, enzyme production, gene expression, etc.) as a result of a cAMP (cyclic AMP, adenosine 3',5'-cyclophosphate) stimulus.
Identifier: GO:0071320
Synonyms: cellular response to 3',5' cAMP; cellular response to 3',5'-cAMP; cellular response to adenosine 3',5'-cyclophosphate; cellular response to cyclic AMP
Parent terms: is a response to cAMP; is a cellular response to nitrogen compound; is a cellular response to oxygen-containing compound
Aspect: biological process
Evidence codes: IBA biological aspect of ancestor; IDA direct assay; IEA electronic annotation; ISS sequence or structural similarity

Genes annotated directly (9):
- AQP1 (aquaporin 1): involved in, ISS
- RAPGEF2 (Rap guanine nucleotide exchange factor 2): involved in, ISS
- CRTC2 (CREB regulated transcription coactivator 2): involved in, IBA
- RAP1B (RAP1B, member of RAS oncogene family): involved in, ISS; IBA; IEA
- CRTC3 (CREB regulated transcription coactivator 3): involved in, IBA
- A0A3Q1NCE9: involved in, IBA
- DMTN (dematin actin binding protein): involved in, ISS; IEA
- CFTR (CF transmembrane conductance regulator): involved in, ISS
- RAP1A (RAP1A, member of RAS oncogene family): involved in, ISS; IBA; IEA

Genes annotated directly: involved in, IEA (15):
A0AAF6YHR7, AKAP6, AKAP9, AQP8, HCN1, HCN2, HCN3, HCN4, IGFBP5, INPP5K, ITPR2, KCNQ1, SLC26A3, SLC5A5, WT1

Shown not to apply (1):
- KCNH1 (potassium voltage-gated channel subfamily H member 1): involved in, IDA PMID:9524140
